# negative regulation of dopamine receptor signaling pathway

Organism: Caenorhabditis elegans
Source: Gene Ontology annotations
Aspect: biological process
Evidence codes: IMP mutant phenotype

Any process that stops, prevents, or reduces the frequency, rate or extent of dopamine receptor protein signaling pathway activity. A dopamine receptor signaling pathway is the series of molecular signals generated as a consequence of a dopamine receptor binding to one of its physiological ligands.

Genes annotated directly (1):
- grk-2 (G protein-coupled receptor kinase 2): involved in, IMP PMID:28968387

Identifier: GO:0060160
Synonyms: negative regulation of dopamine receptor signalling pathway
Parent terms: is a negative regulation of G protein-coupled receptor signaling pathway; is a regulation of dopamine receptor signaling pathway
Regulates: negatively regulates G protein-coupled dopamine receptor signaling pathway
